Irritable Bowel Syndrome
Homo sapiens, Harmonizome dataset CTD Gene-Disease Associations

A disorder with chronic or recurrent colonic symptoms without a clearcut etiology. This condition is characterized by chronic or recurrent ABDOMINAL PAIN, bloating, MUCUS in FECES, and an erratic disturbance of DEFECATION.. A syndrome that is a functional bowel disorder characterized by chronic abdominal pain, discomfort, bloating, and alteration of bowel habits in the absence of any detectable organic cause. (Experimental Factor Ontology, EFO_0000555)

Link: http://ctdbase.org/detail.go?type=disease&acc=MESH:D043183
Set type: disease
Association: gene-disease associations by manual literature curation
Measurement: association by literature curation

Genes (1):
- IL10 (interleukin 10)
